PMC6078071 F1
Homo sapiens, Enrichr library PFOCR Pathways 2023

Study: PMC6078071
Set type: genes read from a pathway figure of a published paper
Resource: https://pfocr.wikipathways.org/

Genes (12):
- ALAD (aminolevulinate dehydratase)
- CPOX (coproporphyrinogen oxidase)
- CRPPA (CDP-L-ribitol pyrophosphorylase A)
- CS (citrate synthase)
- FECH (ferrochelatase)
- GAPDH (glyceraldehyde-3-phosphate dehydrogenase)
- GAPDH-PS15
- KLHL27 (kelch like family member 27)
- POR (cytochrome p450 oxidoreductase)
- PPOX (protoporphyrinogen oxidase)
- UROD (uroporphyrinogen decarboxylase)
- UROS (uroporphyrinogen III synthase)
